Organism: Homo sapiens
Source: ChEA3 tissue library, adipose
Content: genes co-expressed with the factor in samples of this tissue

Co-expressed genes (300):
AKR7A3, GNMT, BHLHA15, SST, IL22RA1, SERPINA4, SPINK1, PNLIP, GCG, KIF12, CPA2, RP11-331F4.4, REG1A, INS, PRSS1, REG1B, CUZD1, PNLIPRP2, PRSS3P2, GP2, PLA2G1B, REG1CP, CEL, CELA3A, REG3G,
CTRB2, SYCN, CLPS, CTRB1, CELA3B, PRSS2, AQP12B, AQP12A, CPA1, PNLIPRP1, CELA2A, SLC39A5, SERPINI2, CTRC, CELA2B, PDIA2, AMY2A, CELP, KLK1, AQP8, OLFM4, GUCA1C, TMPRSS2, TMEM125, PTF1A,
RBPJL, KIRREL2, CPB1, CLDN10, GJB1, GLS2, PRSS3P5, NR0B2, IAPP, GOLT1A, PPY, BICDL2, ALDOB, OVOL2, HPN, GSTA2, CD24, CFTR, SERPINA3, VTCN1, SLC30A2, FGL1, LEFTY1, PRR15L, CHGA,
CASR, KCNK16, FAAH2, MNX1, G6PC2, GATM, DPEP1, AMBP, TMEM52, SFRP5, BSPRY, PRSS3P1, RAP1GAP, CRYBA2, CTRL, TRPV6, BRSK2, CAMSAP3, CRB3, HGD, CLDN3, CFC1, CLDN4, KDF1, RP11-569D9.5,
MFSD6L, RP11-407N17.3, RP11-709P2.1, EPCAM, KRTCAP3, ERICH5, SCGB2A1, TACSTD2, AC068831.17, ALB, FAM3B, KCNJ16, ELMO3, RP11-468N14.5, RORC, LARGE2, LLGL2, PROM1, SLC43A1, CHRM3, MYLK2, SMIM22, NRTN, PRSS8, TMED11P,
SLC30A8, SPINT1, SERPINA6, RHOV, TM4SF4, GC, ARHGDIG, PRSS16, TECPR1, EPO, NPHS1, SLC35F3, TPRN, CBLC, ELF3, RP11-680E19.2, FXYD2, PRODH2, AP1M2, RAB25, FGFR3, SPSB4, AC243734.1, HNF4G, ANKRD22,
TMED6, ITIH4, REG4, WNK2, ERO1B, CDX2, PAIP2B, REG3A, CLDN7, UNC5CL, NKX6-1, CTNND2, GRB7, HABP2, SCML2P1, EGF, TRIM50, ABCC8, SHISAL2B, NPM2, F11, RBP1, PKHD1, COMTD1, LAD1,
IMPA2, HNF1A, KIF1A, MAT1A, KCNJ11, PGGHG, ERP27, ENTREP2, ELAPOR1, SYT6, PCSK1N, GGT6, KRT8, VGF, TTR, RP11-206P5.2, CDH1, INSM1, DERL3, SHC2, XBP1, HEYL, C1orf210, PDX1, ESRP2,
NEURL3, RP11-407P18.1, UGT2B15, CHGB, TMC4, ARSL, FA2H, CAMK2N2, RNF186, ESRP1, RFX6, LSR, CHMP4C, SCTR, SPTBN2, GPRIN2, SERPINB1, GATA4, HTR3A, CCNO, BNIP5, HEPACAM2, KSR1, CNKSR1, DEFB1,
EDN3, SDHDP1, C10orf120, FAM174B, RBBP8NL, RIPK4, C1orf116, CCDC187, ENKD1, RP5-1187M17.10, EHF, PCP2, MT1H, RP11-40A7.2, SYTL1, ACY3, ZNF98, SLC44A3, CCDC110, TMEM70, RASSF7, MT1G, CHDH, NHSL3, SLC4A4,
A1CF, CXCL17, ZNF710, TBC1D30, RHOXF1P3, ANO9, SOWAHB, CRACR2B, CELF3, SUSD4, PGBD5, FFAR1, RHOXF1P1, PRSS3, HOMER2, P2RX1, RP11-420K14.2, DDIT4, FBXO2, SLC38A8, ILDR1, NRG4, FOXA2, RP4-809F18.1, SERPINA5,
HOOK1, SLC38A5, SDCBP2, SPINT2, DUSP26, FXYD3, KCNK5, PLXNA2, HID1, PDCD4, TPST2, DLG3, TMEM163, TC2N, UGT2A3, SYBU, SEMA4B, SPATA2L, PLPP5, BEX5, MAPK8IP1, FGFR4, PRSS22, UCN3, RAMP1

Transcription factor: FOXA3 (forkhead box A3)
